SLC39A6 (Homo sapiens): relations recorded in MSigDB transcription factor motif sets

SLC39A6 has its expression controlled by ELK1; GABPA; GABPB2; PAX4; VSX1.